Cell type: PI16+ fibroblast cell of ureter, ureter
Species: Homo sapiens
Database: Human Reference Atlas ASCT+B tables
Located in: lamina propria of ureter
Organ: ureter

Gene markers (3):
MFAP5, PI16, DCN
